# MAD2L2

Organism: Homo sapiens
Source: Enrichr library BioPlex 2017
Set type: proteins that physically interact with the named protein or belong to its complex
Resource: http://bioplex.hms.harvard.edu/

Genes (15):
- HEPACAM2 (HEPACAM family member 2)
- GRPR (gastrin releasing peptide receptor)
- LAMP3 (lysosome associated membrane protein 3)
- GYPB (glycophorin B (MNS blood group))
- FAM174A (family with sequence similarity 174 member A)
- IFNGR1 (interferon gamma receptor 1)
- HLA-C (major histocompatibility complex, class I, C)
- CHST12 (carbohydrate sulfotransferase 12)
- TFR2 (transferrin receptor 2)
- TSPYL6 (TSPY like 6)
- FAM78B (family with sequence similarity 78 member B)
- PMEL (premelanosome protein)
- SPACA1 (sperm acrosome associated 1)
- ICAM2 (intercellular adhesion molecule 2)
- LRFN4 (leucine rich repeat and fibronectin type III domain containing 4)
